Organism: Caenorhabditis elegans
Source: Gene Ontology annotations
Aspect: molecular function
Evidence codes: IBA biological aspect of ancestor; IEA electronic annotation

Genes annotated directly (3):
- nol-58 (Nop domain-containing protein): enables, IEA; IBA
- nola-3 (Putative H/ACA ribonucleoprotein complex subunit 3): enables, IEA
- nol-56 (Nucleolar protein 56): enables, IEA; IBA

Genes annotated directly: enables, IBA (7):
byn-1, C48B6.2, F13H8.2, prp-9, sde-2, toe-1, ZK795.3

Further genes annotated to more specific terms (7):
garr-1 let-716 T02H6.1 Y41C4A.9 Y48A6B.3 Y53C12B.1 Y54E5B.2

GO term: snoRNA binding
Binding to a small nucleolar RNA.
Identifier: GO:0030515
Parent terms: is a RNA binding
Child terms with annotated genes: U3 snoRNA binding (5); box H/ACA snoRNA binding (2)
